Organism: Macaca mulatta
Source: Gene Ontology annotations
Aspect: biological process
Evidence codes: IEA electronic annotation

Genes annotated directly (3):
- BDNF (brain derived neurotrophic factor): involved in, IEA
- NTRK2 (neurotrophic receptor tyrosine kinase 2): involved in, IEA
- PLAT (plasminogen activator, tissue type): involved in, IEA

GO term: trans-synaptic signaling by BDNF, modulating synaptic transmission
Cell-cell signaling between presynapse and postsynapse, via the vesicular release and reception of brain derived neurotrophic factor (BDNF), that modulates the synaptic transmission properties of the synapse.
Identifier: GO:0099183
Parent terms: is a trans-synaptic signaling by BDNF; is a trans-synaptic signaling, modulating synaptic transmission
